Organism: Homo sapiens
Source: Harmonizome dataset TISSUES Text-mining Tissue Protein Expression Evidence Scores
Set type: tissue
Association: protein-tissue associations from automated text-mining of biomedical literature
Measurement: association by text-mining

Genes (829):
IL1B, MMP3, TNF, MMP1, MMP13, CD68, IL6, IL1A, ACAN, TIMP1, IL17A, IL1RN, TNFRSF11B, CD4, PADI4, TGFB1, PTGS2, VCAM1, COMP, ICAM1, PHB2, CCL2, MMP9, CHI3L1, MMP2,
TNFRSF1B, ADAMTS5, CRP, BCKDHA, CD44, PRG4, ADAMTS4, FN1, TNFSF11, ACP3, CDH11, CXCL8, ADAMTS3, UGDH, CTSK, JUN, FGF2, TAC1, CD163, HAS2, CSF2, MMP14, CHI3L2, HAS3, CXCL12,
SELE, SOX9, IL10, IL4, ACP1, HAS1, NFKBIA, PLG, B2M, CASP3, TIMP2, TLR2, TLR4, TP53, CCL3, IGHV4-39, CALCA, CD55, ALB, TNFRSF1A, BSG, PADI2, IL17RC, VEGFA, NPS,
IL32, AKT1, BMP2, STAT3, S100A9, CCL20, TGM4, THY1, MMP19, ITGA4, IL2, CXCL10, CCL5, MAPK8, IL15, CD40, SEBOX, PRTN3, CTSB, MIF, CCR6, CILP, FASLG, ADAMTS7, COL2A1,
CD34, IL18, ITGAM, CASP8, TNFRSF12A, CD58, NR4A2, CCR5, CXCL13, C6orf47, GUSB, CD79A, KNG1, CD40LG, S100A8, TNFSF10, TGFB3, TLR3, PLA2G1B, CTSD, ANXA5, ZNF658B, ZNF658, PLA2G4A, OSM,
ADAMTS12, FOS, HBA2, HBA1, FPR2, PTGS1, IGLV7-43, BCAN, CD38, LTA, PDCD5, IGF1, TNC, C1QC, NOTCH1, GPR22, IGHV3-9, ITGAL, HSPD1, CTSS, JAK2, ADGRE5, F2RL1, ITGA5, LAMP3,
BAX, KAT5, CXCR3, STAT1, PLAU, MEFV, IKBKE, TNFRSF6B, CD69, SAA1, ALPG, ALPL, TRAF6, ALPP, IL33, PCNA, SAAL1, KANK4, CXCL1, NOS2, SUMO1, MMP8, TIMP3, STEAP4, LYZ,
CD19, PTGER4, CSF1R, DDR2, IL23A, COG5, FSTL1, CXCR6, MIR346, CXCL5, ICAM2, FGF1, CCL21, TNFSF13B, PRELP, SPP1, TYMP, HYAL2, ASIC3, LY6G5C, MAP2K7, TNFRSF14, C5AR1, DUS4L, C1R,
IL2RA, IL6R, PLA2G2A, ADAMTS16, HHAT, SOCS3, IL17RA, PTGES, ENPP2, ANGPT1, PLA2G10, OLAH, IL22, PPBP, IL17RB, MAPK14, RUNX2, FADD, GNG8, COL1A1, PLOD2, DCN, BGN, PTHLH, CTSL,
GDF5, VIP, HYAL1, LPAR1, F8, TRPV1, GLB1, CD86, CCL19, MIR146A, SYVN1, ANXA1, LILRA2, CCR2, UNC93A, EDA, FTL, NAMPT, MMP10, PTPN22, C1QA, VIL1, DYNLRB1, CHUK, AOC3,
CD80, MMP17, PRKN, NELFCD, CMA1, BGLAP, CCL13, HSH2D, SAA4, VWF, FLT1, SAA2, HMGB1, PPARG, VCAN, SPAM1, FTH1, PLA2G2F, TPPP3, PLPP4, MAP2K3, IRAK1, BMP7, CASP9, PTPRC,
C1S, TGFB2, IKBKB, HIF1A, MATN1, IL18BP, MMP15, FCGR1A, DNTT, GPANK1, MMP7, RELA, NGF, S100A12, MCAM, CXCR5, CXCL9, CCR1, MKI67, TP53AIP1, SELL, PARP1, IFNG, ERV3-1, LOX,
AP3D1, CARD17P, CXCR4, MMP28, TSPO, ANPEP, CTLA4, CR1, CCL18, PTH, PDPN, IL11, CCN2, NFATC1, SEMA3C, SELP, CISH, CCL4, LAX1, CSF1, MMP25, TPSD1, SOD2, SOCS1, E2F2,
FOXP3, CX3CR1, BCL2L1, HCST, TNIP1, ANGPTL4, DEFB103B, TFRC, RPS19, ADAM15, CALCR, ADAM8, CXCL16, HSPA4, CTSG, AREG, THBS1, GZMB, CCR4, CD83, COL18A1, FLG, CX3CL1, CFP, CREB1,
HRH4, CCL7, MYD88, RPL18, PRRC2A, MASP1, EGR1, C3, CD27, BIRC5, SDC3, CCR7, BMP6, KLKB1, MMP16, CLEC12A, HOXD9, HLA-DRB1, ETS1, GPC4, FUT4, TRAC, HP, PROK2, TACR1,
ANGPTL2, ADAMTS17, SERPINE1, AICDA, GLS, UCMA, AVIL, HPR, SNX9, TREM1, IRF1, S100A4, PHOSPHO2, COLEC11, CCL4L1, ELANE, MMP12, IL1R1, PLPP5, LGALS1, SFRP4, LGALS3, PYDC1, TRPV4, CD6,
FRZB, HECA, IFNB1, TINAGL1, NR3C1, XIAP, CIP2A, CLEC10A, LAYN, WNT16, CXCR1, LTB, MATN3, JUND, IL21, P2RX4, PDGFB, TNFRSF13B, NLRP1, SLC19A1, MKKS, IL17B, MMP20, CXCL11, PLAA,
NCAM1, GPI, IL18RAP, TNFRSF10B, CD276, ADM, GLS2, CFDP1, COL10A1, IGHV4-34, TADA1, PDCD1LG2, TBX21, MAPK9, CD5, IRF3, HAPLN1, LTF, MIR223, LAP3, AGER, WNT5A, CHAD, SPAG16, ADAM17,
HLA-C, FPGS, DPP9, TNFAIP3, NFKBIL1, TIE1, FBXO3, GAPDH, BAIAP2L1, SDC4, BIRC3, LGALS3BP, LTBR, TYROBP, RANGRF, IL16, SOD3, MADCAM1, CCN1, CHID1, ESR1, C1QB, MBTPS1, CCN6, ADAMDEC1,
PLAT, DEFB4A, MGARP, LAPTM5, TRIM2, DEFB103A, NCR3, BCAP29, RAMP2, PGF, TH, PSG5, HGD, ANXA2, SFRP1, SRXN1, IGFBP5, FURIN, GJB6, PART1, IDUA, XCR1, NPY, COL5A1, DPP8,
KDR, CXXC5, MYRF, IL22RA1, TNFAIP6, BTK, CSN1S1, AHR, MYDGF, EZR, IL34, MTX3, SS18, SSC5D, SV2C, ADGRG2, SPG7, MAB21L2, SSX1, IRAK4, TRAF3IP2, RIGI, MAPT, MTX1, FZD10,
IRAK3, LGALS8, SSX4, SSX4B, SERPINA1, WNT1, BID, CCL8, SERPINA2, TLE1, MRAP, PLA2G2D, RNF2, GAB1, CCL22, CAPG, KDM2A, CD5L, CCL17, B3GAT1, MIA, UBE2I, GDF10, EARS2, SPRED1,
DLL3, TPST1, IL7, HOXD11, IL26, MPO, ATF2, AMBP, SENP1, MIRLET7E, RFC2, IRF7, CALCRL, TTK, MIR19A, RBPJ, ITIH4, POU3F3, RARRES2, MDM4, FAS, CNR2, CORO1A, RNF11, CABIN1,
IGF1R, TXN, SMARCA5, BBC3, EFNA3, CLU, SF3B3, MAGEA10, FLT3LG, ADGRE2, FZD5, MIR22, MAP3K5, NXT1, NSG2, FGL2, DVL3, HDAC7, CRK, CP, TLR7, TRBV5-4, BCL2A1, RETN, EIF2AK3,
HDAC9, SMARCA2, LAIR1, DAXX, HOXD13, HDAC1, CXCR2, TF, IGFBP3, RAB6B, CCND1, LAIR2, XRCC4, PLSCR2, LILRA5, VAMP3, STX3, LEP, MAGEC1, BPI, MAGEA4, GZMA, COL22A1, CNN1, MET,
MXRA5, SUN3, KLK1, KDM1A, CCL4L2, F12, CFI, KLRB1, TFE3, H3-7, H3-3B, H3-3A, PRF1, C4A, SERPINF2, MAGEA1, DVL1, SRSF2, CCRL2, FCGR2A, CD1C, PPIA, SLC25A29, DEK, TLR5,
DBP, ILF2, VIPR1, PCLAF, ANXA7, TNFRSF10A, VNN2, MIR17, GALNT15, LILRA1, ERCC6, ANKH, SRC, ADA, SPP2, CDA, AXIN2, PSMD3, LGSN, NRP1, IMPA1, RASGRF1, SNAP23, HOXD10, IL10RB,
PID1, CLEC4C, IFNA1, MFAP5, SFRP5, SERPINC1, IFNL1, CAT, IL27RA, IGFBP2, EGLN2, CDC25A, CXCL2, MNDA, IER2, VASN, TWIST1, ATP1A1-AS1, TNFRSF10C, ADIPOR1, ABCG2, HDAC3, ALOX5, IBSP, MAP4K3,
IGF2, ANXA11, KIR3DL2, HSPA5, VILL, HEXD, IL20RB, PI16, DNAJC6, AURKB, TREM2, TRAF2, RELB, TGS1, ZC3H12A, CITED2, TRPM8, SLC22A4, GDF15, PROM1, RGMB, SOX10, CRY2, NSF, TANK,
OGA, CRTAC1, WEE1, IFNGR2, KLRD1, AHSG, IL7R, MSH3, CLEC4E, LILRA3, BCL2, CMKLR1, POSTN, LCA10, HOXD12, RASSF1, CCL23, HSF1, AQP1, UNC5A, PARG, POT1, RIN2, PSTPIP1, CCR3,
MAGEA3, EGLN3, CRYZ, RAC3, PIH2, RTKN, COPS5, KRT36, HYAL4, NFKBIB, NFKBIE, RAC1, NDUFB8, UCN3, IL20RA, HTRA1, ADIPOR2, SERPINB1, STX2, TAGLN, SULT2A1, G0S2, GNPDA1, ALX4, DEFA6,
PRAMEF20, LPAR2, OAT, SUMF2, ARRB1, TNFRSF18, ADAM22, G3BP1, CCL25, TMC6, PLEC, BMI1, IRAK2, NOTCH2NLA, RPS6KA5, GPD1L, NOTCH2, ART3, LHX2, ENO1, IL13, PIR, IDO1, GC, IL33R,
PADI3, MBOAT2, TRPA1, TLR9, AIF1, PTPN1, C5, FOXO1, DKK1, SIGIRR, C4BPA, UBC, CENPE, CAST, FGF8, ABCC1, TNFSF18, PIK3CA, ILF3, GPX5, FMOD, CST4, RPS27A, A2M, FCN1,
PSMB11, FGF5, GPX4, RASIP1

Gene list: tendon sheath
A synovial sheath covering a tendon (as in the hand or foot). (BRENDA Tissue and Enzyme Source Ontology, BTO_0000051)
